Set: HP_RECTAL_POLYPOSIS
Species: Homo sapiens
Database: MSigDB 2026.2.Hs, Human Phenotype Ontology
Description: Rectal polyposis. The presence of multiple rectal hyperplastic/adenomatous polyps. [https://orcid.org/0000-0002-0736-9199]
Exact source: HP:0100896

Members (6):
GREM1, MUTYH, SMAD4, APC, BMPR1A, ENG
